Organism: Caenorhabditis elegans
Source: Alliance of Genome Resources disease annotations
Evidence codes: IEA electronic annotation

Associated genes (1):
- nprl-2 (Nitrogen permease regulator 2): implicated via orthology, IEA based on NPRL2 (Hsa), Nprl2 (Dme)

Disease: familial focal epilepsy with variable foci 2
A familial focal epilepsy with variable foci that has material basis in heterozygous mutation in the NPRL2 gene on chromosome 3p21.
Identifier: DOID:0081422
Synonyms: FFEVF2; NPRL2-RELATED CONDITION
Parent terms: is a familial focal epilepsy with variable foci
